# PMC10519146__F10

Organism: Homo sapiens
Source: Harmonizome dataset PFOCR Pathway Figure Associations 2024
Set type: pathway
Association: protein-pathway associations extracted from figures in published literature
Measurement: association by literature curation

Intracellular innate immune response to avian influenza (Pathway Figure Optical Character Recognition, )

Genes (14):
IFIT5 IFITM2 IFNG IRF3 IRF7 MAVS MYD88 OASL RSAD2 TBK1 TLR3 TLR7 TRAF3 TRAF6

Study: PMC10519146
Link: https://pfocr.wikipathways.org/figures/PMC10519146__F10.html
